Phenotype: decreased mitotic index
Species: Schizosaccharomyces pombe
Database: PomBase single-locus phenotype annotations
Description: A cell population phenotype in which the mitotic index is lower than normal. The mitotic index is the proportion of the population undergoing mitosis at any given time.
Identifier: FYPO:0003306
Synonyms: reduced mitotic index
Parent terms: is a cell population phenotype; is a abnormal phenotype

Genes whose perturbation gives this phenotype (8):
- amo1 (nuclear rim protein Amo1): amo1delta (deletion, microscopy) PMID:15797925
- dsk1 (SR protein-specific kinase Dsk1): dsk1+ (wild_type, Overexpression, microscopy) PMID:8485317
- efm2 (methyltransferase Rrg1): efm2+ (wild_type, Overexpression, cell growth assay) PMID:12442907
- fin1 (NIMA-like serine/threonine protein kinase Fin1): fin1-as3 (amino_acid_mutation, Not assayed or wild type, microscopy) PMID:22684255
- pkd2 (plasma membrane TRP-like calcium ion channel Pkd2): pkd2-B42 (amino_acid_deletion_and_mutation, Not assayed or wild type, microscopy) PMID:35099006
- ppe1 (serine/threonine protein phosphatase PP6 catalytic subunit Ppe1): ppe1+ (wild_type, Overexpression, microscopy) PMID:8387356
- sid2 (serine/threonine protein kinase (NDR family) Sid2): sid2-as4 (amino_acid_mutation, Not assayed or wild type, microscopy) PMID:22684255
- top3 (DNA topoisomerase III): top3-134 (unknown, Not assayed or wild type, Flow cytometry data) PMID:15340008
